GO term: negative regulation of metanephric S-shaped body morphogenesis
Species: Canis lupus familiaris
Database: Gene Ontology annotations
Description: Any process that stops, prevents, or reduces the frequency, rate or extent of metanephric S-shaped body morphogenesis.
Identifier: GO:2000005
Parent terms: is a negative regulation of developmental process; is a regulation of metanephric S-shaped body morphogenesis
Regulates: negatively regulates metanephric S-shaped body morphogenesis
Aspect: biological process
Evidence codes: IEA electronic annotation

Genes annotated directly (1):
- BMP4 (bone morphogenetic protein 4): involved in, IEA
